Organism: Drosophila melanogaster
Source: FlyBase phenotype annotations (phenotypic class, or the anatomical structure affected)

Genes whose perturbation gives this phenotype (12):
- pyd (polychaetoid): pyd<66>
- cora (coracle): cora<15> PMID:9843584; cora<4> PMID:9843584
- oc (ocelliless): oc<2> PMID:8582270; oc<1> PMID:8582270; oc<γa1> PMID:8582270; 3 more
- dx (deltex): dx<152> PMID:16395579
- E(spl)m8-HLH (Enhancer of split m8, helix-loop-helix): E(spl)m8-HLH<K1K2mut> PMID:9735368
- Rab6 (Rab6): Rab6<BN7> PMID:10459009; Rab6<BU1> PMID:10459009; Rab6<eAM4> PMID:10459009; 2 more
- tant (tantalus): tant<1> PMID:11397012; tant<2> PMID:15717204; tant<2> PMID:11397012
- CtBP (C-terminal Binding Protein): CtBP<87De-10> (somatic clone - Minute background) PMID:20730908
- fu (fused): fu<1> PMID:9093856; fu<1> PMID:8674424
- sbb (scribbler): sbb<Eal17> PMID:16624911
- Mlf (Myelodysplasia/myeloid leukemia factor): Mlf<Δ5-3> PMID:17121541; Mlf<ΔC1> PMID:17121541
- hh (hedgehog): hh<ts2> (heat sensitive) PMID:10331974; hh<ts2> PMID:8674424

Phenotype: interocellar bristle
Small bristle located between the ocelli (Eichler et al., 2024). There are 3-4 of these on each side, arranged in an anterior-posterior row (Eichler et al., 2024).
Identifier: FBbt:00004129
Synonyms: InOc bristle; interocellar seta
Parent terms: is a adult head bristle; is a microchaeta; part of ocellar triangle
